GO term: protein serine/threonine kinase activity
Species: Dictyostelium discoideum
Database: Gene Ontology annotations
Description: Catalysis of the reactions: ATP + protein serine = ADP + protein serine phosphate, and ATP + protein threonine = ADP + protein threonine phosphate.
Identifier: GO:0004674
Parent terms: is a protein kinase activity
Child terms with annotated genes: 3-phosphoinositide-dependent protein kinase activity (1); DNA-dependent protein kinase activity (1); AMP-activated protein kinase activity (1); calcium/calmodulin-dependent protein kinase activity (9); myosin light chain kinase activity (7); cyclic nucleotide-dependent protein kinase activity (6); cyclin-dependent protein serine/threonine kinase activity (13); eukaryotic translation initiation factor 2alpha kinase activity (8); MAP kinase activity (2); MAP kinase kinase kinase activity (1); RNA polymerase II CTD heptapeptide repeat kinase activity (6); calcium-dependent protein serine/threonine kinase activity (2); tau-protein kinase activity (2); histone H3T3 kinase activity (1)
Aspect: molecular function
Evidence codes: IBA biological aspect of ancestor; IDA direct assay; IEA electronic annotation; IMP mutant phenotype; ISS sequence or structural similarity

Genes annotated directly (24):
- ak1 (Alpha kinase family protein): enables, IEA; ISS PMID:15987738
- atg1 (ULK family protein kinase): enables, IEA; IBA; ISS PMID:14736886
- cak1-1 (casein kinase I): enables, IDA PMID:10880352; IEA; IBA
- cak1-2 (casein kinase I): enables, IDA PMID:10880352; IEA; IBA
- casK (CK2 family protein kinase): enables, IDA PMID:1448100; IDA PMID:1488055; IDA PMID:6323182; IEA; 1 more
- cpnE (copine E): enables, ISS
- DDB_G0278487 (CDK family protein kinase): enables, ISS
- fhkA (FHA domain-containing protein): enables, IEA; ISS
- gskA (GSK family protein kinase): enables, IDA PMID:11032815; IDA PMID:22020250; IDA (has input DDB_G0287875) PMID:23135995; IDA (has input racE; part of response to cAMP) PMID:31263268; 2 more
- mhkA (Alpha kinase family protein): enables, IDA PMID:11278493; IDA PMID:18381083; IEA
- mhkB (Alpha kinase family protein): enables, IDA PMID:11278493; IDA PMID:18381083; IEA
- mhkC (Alpha kinase family protein): enables, IDA PMID:11278493; IEA; ISS PMID:12475956
- mhkD (Alpha kinase family protein): enables, IEA; ISS PMID:12952069
- mkcA (MKC subfamily protein kinase): enables, IEA; IBA; ISS PMID:8986798
- mlkA (CAM kinase): enables, IDA PMID:3029131; IBA
- nek2 (NEK family protein kinase): enables, IDA PMID:11956323; IEA; IBA
- pakA (PAKA subfamily protein kinase): enables, IDA PMID:11389841; IEA; IBA
- pakB (PAKA subfamily protein kinase): enables, IDA PMID:15509655; IEA; IBA
- phg2 (ARK family protein kinase): enables, IDA PMID:15194808; IDA PMID:24587195; IEA
- pkbA (AKT family protein kinase): enables, IDA PMID:10205164; IDA PMID:17635933; IDA (has input pakA) PMID:21169559; IEA; 1 more
- shkA (SH2 domain-containing protein): enables, IDA PMID:11274054; IEA; IBA
- svkA (STE20 family protein kinase): enables, IMP PMID:9582328; IEA; IBA
- tsuA (ULK family protein kinase): enables, IEA; ISS PMID:18708585
- vwkA (Alpha kinase family protein): enables, IDA PMID:18381083; IEA

Genes annotated directly: enables, IEA; IBA (83):
- irlB-2 (IRE family protein kinase)
- tor (FRAP subfamily protein kinase)
- shkC (SH2 domain-containing protein)
- pXi (CAMK1 family protein kinase)
- DDB_G0280643 (protein kinase, CMGC group)
- irlE (IRE family protein kinase)
- DDB_G0290859 (NDR family protein kinase)
- arkA (ARK family protein kinase)
- cdc7 (CDC7 family protein kinase)
- DDB_G0293276 (MAST family protein kinase)
- nek3 (NEK family protein kinase)
- DDB_G0280717 (MAST family protein kinase)
- DDB_G0270146 (protein kinase, STE group)
- mrkA (CAMKL family protein kinase)
- DDB_G0292350 (protein kinase, STE group)
- DDB_G0271682 (ARK family protein kinase)
- atr1 (ATR subfamily protein kinase)
- pakD (PAKA subfamily protein kinase)
- pdkA (PDK1 family protein kinase)
- DDB_G0284251 (protein kinase, STE group)
- DDB_G0280133 (CAMKL family protein kinase)
- DDB_G0293958 (hypothetical protein)
- DDB_G0278535 (ARK family protein kinase)
- shkB (SH2 domain-containing protein)
- irlA (IRE family protein kinase)
- fhkD (FHA domain-containing protein)
- irlB-1 (IRE family protein kinase)
- DDB_G0283821 (protein kinase, STE group)
- irlD (IRE family protein kinase)
- DDB_G0280111 (NAK family protein kinase)
- mkcF (MKC subfamily protein kinase)
- DDB_G0283337 (ankyrin repeat-containing protein)
- DDB_G0292354 (TTBK family protein kinase)
- mrkC (CAMKL family protein kinase)
- fnkB (FNIP repeat-containing protein)
- pdkB (PDK1 family protein kinase)
- mkcE (MKC subfamily protein kinase)
- irlF-2 (IRE family protein kinase)
- DDB_G0277165 (BRSK subfamily protein kinase)
- drkD (DRK subfamily protein kinase)
- mkcD (MKC subfamily protein kinase)
- snfA (AMP-activated protein kinase alpha subunit)
- shkD (SH2 domain-containing protein)
- iksA (IKS family protein kinase)
- pkgB (SGK family protein kinase)
- DDB_G0271538 (LISK family protein kinase)
- mkcC (MKC subfamily protein kinase)
- shkE (SH2 domain-containing protein)
- DDB_G0268550 (protein kinase, STE group)
- dst2 (STE20 family protein kinase)
- DDB_G0277989 (hypothetical protein)
- pkgA (MAST family protein kinase)
- sepA (armadillo repeat-containing protein)
- DDB_G0278845 (NDR family protein kinase)
- sky1 (SRPK family protein kinase)
- smg1 (PIKK family protein kinase)
- DDB_G0280557 (protein kinase, CMGC group)
- rio1 (RIO family protein kinase)
- DDB_G0272282 (MAST family protein kinase)
- mps1 (TTK family protein kinase)
- irlF-1 (IRE family protein kinase)
- clkA (CLK family protein kinase)
- irlC (IRE family protein kinase)
- glkA (GSK family protein kinase)
- DDB_G0286841 (MAST family protein kinase)
- DDB_G0277449 (SGK family protein kinase)
- pakC (PAKA subfamily protein kinase)
- samkC (SAM domain-containing protein)
- DDB_G0276461 (NAK family protein kinase)
- DDB_G0283927 (NEK family protein kinase)
- DDB_G0288795 (AKT family protein kinase)
- ndrD (NDR family protein kinase)
- pkgC (protein kinase 3)
- dnapkcs (DNA-dependent protein kinase subunit)
- DDB_G0293292 (hypothetical protein)
- DDB_G0279719 (hypothetical protein)
- DDB_G0281331 (hypothetical protein)
- ndrC (NDR family protein kinase)
- DDB_G0278901 (protein kinase, STE group)
- fhkB (FHA domain-containing protein)
- mkcB (MKC subfamily protein kinase)
- DDB_G0291350 (NAK family protein kinase)
- DDB_G0291918 (hypothetical protein)

Genes annotated directly: enables, IEA (88):
- DDB_G0278509 (protein kinase, TKL group)
- DDB_G0288147 (PKC domain-containing protein, PE/DAG binding)
- DDB_G0272092 (ARK family protein kinase)
- DDB_G0282417 (hypothetical protein)
- kxcB (DH domain-containing protein)
- aurK (Aurora family protein kinase)
- pkaC (PKA family protein kinase)
- cdk9-2 (CDK family protein kinase)
- spkA-1 (ARK family protein kinase)
- DDB_G0286997
- samkB (SAM domain-containing protein)
- rio2 (RIO family protein kinase)
- nek4 (NEK family protein kinase)
- DDB_G0280559 (kinase motif-containing protein)
- dhkG (HisK family protein kinase)
- DDB_G0276527 (CAMKL family protein kinase)
- DDB_G0291664 (ankyrin repeat-containing protein)
- pip5k3 (1-phosphatidylinositol-3-phosphate 5-kinase)
- DDB_G0272254 (Kelch repeat-containing protein)
- gbpC (DEP domain-containing protein)
- ifkB (GCN2 subfamily protein kinase)
- DDB_G0286627 (protein kinase, STE group)
- DDB_G0281745 (LISK family protein kinase)
- DDB_G0268526 (hypothetical protein)
- kinY (LISK family protein kinase)
- qkgA-1 (ROCO family protein kinase)
- DDB_G0290621 (protein kinase, TKL group)
- DDB_G0284491 (hypothetical protein)
- gefX (LISK family protein kinase)
- cdk5 (CDK family protein kinase)
- DDB_G0271402 (LISK family protein kinase)
- DDB_G0267686 (ARK family protein kinase)
- DDB_G0282895 (MORN repeat-containing protein)
- DDB_G0282777 (hypothetical protein)
- DDB_G0287001 (LIM-type zinc finger-containing protein)
- DDB_G0275165 (LISK family protein kinase)
- drkC (DRK subfamily protein kinase)
- roco9 (ROCO family protein kinase)
- ifkC (GCN2 subfamily protein kinase)
- DDB_G0283301 (hypothetical protein)
- roco4 (ROCO family protein kinase)
- pkaD (PKA family protein kinase)
- DDB_G0292734 (PEK family protein kinase)
- DDB_G0277071 (hypothetical protein)
- DDB_G0291133 (WEE1 family protein kinase)
- DDB_G0282963 (ARK family protein kinase)
- fray2 (FRAY subfamily protein kinase)
- spkA-2 (ARK family protein kinase)
- DDB_G0267566 (ankyrin repeat-containing protein)
- rckA (RGS domain-containing protein)
- DDB_G0278521 (HH498 subfamily protein kinase)
- fnkE (FNIP repeat-containing protein)
- samkA (SAM domain-containing protein)
- DDB_G0269628 (hypothetical protein)
- cdk9-1 (CDK family protein kinase)
- drkA (DRK subfamily protein kinase)
- DDB_G0291516 (ankyrin repeat-containing protein)
- kinX (LISK family protein kinase)
- roco8 (DEP domain-containing protein)
- DDB_G0267514 (protein kinase, TKL group)
- gdt2 (GDT family protein kinase)
- DDB_G0286465 (hypothetical protein)
- pats1 (ROCO family protein kinase)
- kxcA (IQ calmodulin-binding domain-containing protein)
- DDB_G0295843 (hypothetical protein)
- DDB_G0268876 (filamin/ABP280 repeat-containing protein)
- DDB_G0280461 (LISK family protein kinase)
- qkgA-2 (ROCO family protein kinase)
- DDB_G0278665 (protein kinase, TKL group)
- DDB_G0284029 (PKA family protein kinase)
- fray1 (FRAY subfamily protein kinase)
- roco5 (ROCO family protein kinase)
- DDB_G0279405 (CAMKK family protein kinase)
- ifkA (GCN2 subfamily protein kinase)
- roco7 (ROCO family protein kinase)
- gdt4 (GDT family protein kinase)
- fnkA (FNIP repeat-containing protein)
- gdt9 (GDT family protein kinase)
- roco11 (ROCO family protein kinase)
- gdt8 (GDT family protein kinase)
- DDB_G0283065 (PEK family protein kinase)
- DDB_G0291842 (WEE1 family protein kinase)
- roco6 (ROCO family protein kinase)
- DDB_G0276181 (protein kinase, TKL group)
- DDB_G0277539 (WEE1 family protein kinase)
- DDB_G0268642 (PEK family protein kinase)
- gnrC (gelsolin-related protein)
- drkB (DRK subfamily protein kinase)

Genes annotated directly: enables, IEA; ISS; IBA (23):
bud32, cdk11, DDB_G0286481, dst1, dst3, dst4, fhkC, fhkE, ireA, krsA, krsB, lkb1, mrkB, ndrA, ndrB, pakE, pakF, pakG, pakH-1, pakH-2, plk, prpf4B, vps15

Genes annotated directly: enables, IBA (19):
DDB_G0268078, DDB_G0268656, DDB_G0270444, DDB_G0274613, DDB_G0279597, DDB_G0280855, DDB_G0281291, DDB_G0284661, DDB_G0288367, DDB_G0290305, DDB_G0293184, DDB_G0293792, dyrk1, dyrk2, erkA, erkB, mkkA, samkD, yakA

Genes annotated directly: enables, ISS; IBA (5):
DDB_G0282429 DDB_G0292624 DDB_G0275057 cdk10 DDB_G0271550

Shown not to apply (1):
- DDB_G0279761 (G11 family protein kinase): enables, IBA

Further genes annotated to more specific terms (9):
- DDB_G0292550 (CDK family protein kinase)
- DDB_G0272797 (CDK family protein kinase)
- cdk1 (CDC2 subfamily protein kinase)
- cdk7 (CDK family protein kinase)
- DDB_G0274007 (CDK family protein kinase)
- DDB_G0279831 (CAMK1 family protein kinase)
- thyB (calmodulin-binding protein)
- cdk8 (CDK family protein kinase)
- zakA (CZAK family protein kinase)
